utilization of nitrogen source: absent (allantoin)
Saccharomyces cerevisiae S288C, Saccharomyces Genome Database phenotype annotations

Parent terms: is a utilization of nitrogen source: absent

Genes whose perturbation gives this phenotype (112):
- ACO1 (aconitate hydratase ACO1): null, systematic mutation set, cultured in minimal medium containing histidine, leucine, ly PMID:16361226
- ADE1 (phosphoribosylaminoimidazolesuccinocarboxamide synthase): null, systematic mutation set, cultured in minimal medium containing histidine, leucine, ly PMID:16361226
- ADE12 (adenylosuccinate synthase): null, systematic mutation set, cultured in minimal medium containing histidine, leucine, ly PMID:16361226
- ADE2 (phosphoribosylaminoimidazole carboxylase ADE2): null, systematic mutation set, cultured in minimal medium containing histidine, leucine, ly PMID:16361226
- ADE3 (trifunctional formate-tetrahydrofolate ligase/methenyltetrahydrofolate cyclohydrolase/methylenetetrahydrofolate dehydrogenase ADE3): null, systematic mutation set, cultured in minimal medium containing histidine, leucine, ly PMID:16361226
- ADE4 (amidophosphoribosyltransferase): null, systematic mutation set, cultured in minimal medium containing histidine, leucine, ly PMID:16361226
- ADE57 (bifunctional aminoimidazole ribotide synthase/glycinamide ribotide synthase): null, systematic mutation set, cultured in minimal medium containing histidine, leucine, ly PMID:16361226
- ADE6 (phosphoribosylformylglycinamidine synthase): null, systematic mutation set, cultured in minimal medium containing histidine, leucine, ly PMID:16361226
- ADE8 (phosphoribosylglycinamide formyltransferase): null, systematic mutation set, cultured in minimal medium containing histidine, leucine, ly PMID:16361226
- ARG1 (argininosuccinate synthase): null, systematic mutation set, cultured in minimal medium containing histidine, leucine, ly PMID:16361226
- ARG2 (acetyl-CoA:L-glutamate N-acetyltransferase): null, systematic mutation set, cultured in minimal medium containing histidine, leucine, ly PMID:16361226
- ARG3 (ornithine carbamoyltransferase): null, systematic mutation set, cultured in minimal medium containing histidine, leucine, ly PMID:16361226
- ARG4 (argininosuccinate lyase ARG4): null, systematic mutation set, cultured in minimal medium containing histidine, leucine, ly PMID:16361226
- ARG56 (bifunctional acetylglutamate kinase/N-acetyl-gamma-glutamyl-phosphate reductase): null, systematic mutation set, cultured in minimal medium containing histidine, leucine, ly PMID:16361226
- ARO1 (pentafunctional protein ARO1p): null, systematic mutation set, cultured in minimal medium containing histidine, leucine, ly PMID:16361226
- ARO2 (bifunctional chorismate synthase/riboflavin reductase): null, systematic mutation set, cultured in minimal medium containing histidine, leucine, ly PMID:16361226
- BUD16 (putative pyridoxal kinase BUD16): null, systematic mutation set, cultured in minimal medium containing histidine, leucine, ly PMID:16361226
- BUD25 (Bud25p): null, systematic mutation set, cultured in minimal medium containing histidine, leucine, ly PMID:16361226
- BUR2 (Bur2p): null, systematic mutation set, cultured in minimal medium containing histidine, leucine, ly PMID:16361226
- CBF1 (Cbf1p): null, systematic mutation set, cultured in minimal medium containing histidine, leucine, ly PMID:16361226
- CDC40 (Cdc40p): null, systematic mutation set, cultured in minimal medium containing histidine, leucine, ly PMID:16361226
- CGR1 (Cgr1p): null, systematic mutation set, cultured in minimal medium containing histidine, leucine, ly PMID:16361226
- CHC1 (clathrin heavy chain): null, systematic mutation set, cultured in minimal medium containing histidine, leucine, ly PMID:16361226
- CPA1 (carbamoyl-phosphate synthase (glutamine-hydrolyzing) CPA1): null, systematic mutation set, cultured in minimal medium containing histidine, leucine, ly PMID:16361226
- CPA2 (carbamoyl-phosphate synthase (glutamine-hydrolyzing) CPA2): null, systematic mutation set, cultured in minimal medium containing histidine, leucine, ly PMID:16361226
- CTK3 (Ctk3p): null, systematic mutation set, cultured in minimal medium containing histidine, leucine, ly PMID:16361226
- CYS4 (cystathionine beta-synthase CYS4): null, systematic mutation set, cultured in minimal medium containing histidine, leucine, ly PMID:16361226
- DAL1 (allantoinase): unspecified, classical genetics PMID:4604238
- DAL2 (allantoicase): unspecified, classical genetics PMID:4604238
- DAL4 (allantoin permease): unspecified, classical genetics PMID:385448
- DPL1 (sphinganine-1-phosphate aldolase DPL1): null, systematic mutation set, cultured in minimal medium containing histidine, leucine, ly PMID:16361226
- DUR12 (bifunctional urea carboxylase/allophanate hydrolase): unspecified, classical genetics PMID:4604238
- ECM25 (Ecm25p): null, systematic mutation set, cultured in minimal medium containing histidine, leucine, ly PMID:16361226
- ECM29 (Ecm29p): null, systematic mutation set, cultured in minimal medium containing histidine, leucine, ly PMID:16361226
- FAB1 (1-phosphatidylinositol-3-phosphate 5-kinase): null, systematic mutation set, cultured in minimal medium containing histidine, leucine, ly PMID:16361226
- FCY1 (cytosine deaminase): null, systematic mutation set, cultured in minimal medium containing histidine, leucine, ly PMID:16361226
- FCY22 (purine-cytosine permease): null, systematic mutation set, cultured in minimal medium containing histidine, leucine, ly PMID:16361226
- FIT2 (Fit2p): null, systematic mutation set, cultured in minimal medium containing histidine, leucine, ly PMID:16361226
- FRE3 (ferric-chelate reductase): null, systematic mutation set, cultured in minimal medium containing histidine, leucine, ly PMID:16361226
- GGC1 (Ggc1p): null, systematic mutation set, cultured in minimal medium containing histidine, leucine, ly PMID:16361226
- GND1 (phosphogluconate dehydrogenase (decarboxylating) GND1): null, systematic mutation set, cultured in minimal medium containing histidine, leucine, ly PMID:16361226
- GON7 (chromatin DNA-binding EKC/KEOPS complex subunit GON7): null, systematic mutation set, cultured in minimal medium containing histidine, leucine, ly PMID:16361226
- HMF1 (putative isoleucine biosynthesis protein HMF1): null, systematic mutation set, cultured in minimal medium containing histidine, leucine, ly PMID:16361226
- HOM2 (aspartate-semialdehyde dehydrogenase): null, systematic mutation set, cultured in minimal medium containing histidine, leucine, ly PMID:16361226
- HOM6 (homoserine dehydrogenase): null, systematic mutation set, cultured in minimal medium containing histidine, leucine, ly PMID:16361226
- IBA57 (Iba57p): null, systematic mutation set, cultured in minimal medium containing histidine, leucine, ly PMID:16361226
- ILV1 (threonine ammonia-lyase ILV1): null, systematic mutation set, cultured in minimal medium containing histidine, leucine, ly PMID:16361226
- ISY1 (Isy1p): null, systematic mutation set, cultured in minimal medium containing histidine, leucine, ly PMID:16361226
- KCS1 (inositol polyphosphate kinase KCS1): null, systematic mutation set, cultured in minimal medium containing histidine, leucine, ly PMID:16361226
- LOC1 (Loc1p): null, systematic mutation set, cultured in minimal medium containing histidine, leucine, ly PMID:16361226
- MET1 (uroporphyrinogen-III C-methyltransferase): null, systematic mutation set, cultured in minimal medium containing histidine, leucine, ly PMID:16361226
- MET10 (sulfite reductase subunit alpha): null, systematic mutation set, cultured in minimal medium containing histidine, leucine, ly PMID:16361226
- MET14 (adenylyl-sulfate kinase): null, systematic mutation set, cultured in minimal medium containing histidine, leucine, ly PMID:16361226
- MET16 (phosphoadenylyl-sulfate reductase (thioredoxin)): null, systematic mutation set, cultured in minimal medium containing histidine, leucine, ly PMID:16361226
- MET17 (bifunctional cysteine synthase/O-acetylhomoserine aminocarboxypropyltransferase MET17): null, systematic mutation set, cultured in minimal medium containing histidine, leucine, ly PMID:16361226
- MET18 (Met18p): null, systematic mutation set, cultured in minimal medium containing histidine, leucine, ly PMID:16361226
- MET28 (Met28p): null, systematic mutation set, cultured in minimal medium containing histidine, leucine, ly PMID:16361226
- MET3 (sulfate adenylyltransferase): null, systematic mutation set, cultured in minimal medium containing histidine, leucine, ly PMID:16361226
- MET5 (sulfite reductase (NADPH) subunit beta): null, systematic mutation set, cultured in minimal medium containing histidine, leucine, ly PMID:16361226
- MET6 (5-methyltetrahydropteroyltriglutamate-homocysteine S-methyltransferase): null, systematic mutation set, cultured in minimal medium containing histidine, leucine, ly PMID:16361226
- MET7 (tetrahydrofolate synthase): null, systematic mutation set, cultured in minimal medium containing histidine, leucine, ly PMID:16361226
- MET8 (bifunctional precorrin-2 dehydrogenase/sirohydrochlorin ferrochelatase MET8): null, systematic mutation set, cultured in minimal medium containing histidine, leucine, ly PMID:16361226
- MSC1 (double-strand break repair enhancer MSC1): null, systematic mutation set, cultured in minimal medium containing histidine, leucine, ly PMID:16361226
- NPL6 (Npl6p): null, systematic mutation set, cultured in minimal medium containing histidine, leucine, ly PMID:16361226
- OPI3 (bifunctional phosphatidyl-N-methylethanolamine N-methyltransferase/phosphatidyl-N-dimethylethanolamine N-methyltransferase): null, systematic mutation set, cultured in minimal medium containing histidine, leucine, ly PMID:16361226
- ORT1 (Ort1p): null, systematic mutation set, cultured in minimal medium containing histidine, leucine, ly PMID:16361226
- PEP7 (phosphatidylinositol-3-phosphate binding protein): null, systematic mutation set, cultured in minimal medium containing histidine, leucine, ly PMID:16361226
- PHA2 (prephenate dehydratase PHA2): null, systematic mutation set, cultured in minimal medium containing histidine, leucine, ly PMID:16361226
- POS5 (NADH kinase): null, systematic mutation set, cultured in minimal medium containing histidine, leucine, ly PMID:16361226
- PRP18 (mRNA splicing protein PRP18): null, systematic mutation set, cultured in minimal medium containing histidine, leucine, ly PMID:16361226
- QCR10 (ubiquinol--cytochrome-c reductase subunit 10): null, systematic mutation set, cultured in minimal medium containing histidine, leucine, ly PMID:16361226
- RIB4 (lumazine synthase RIB4): null, systematic mutation set, cultured in minimal medium containing histidine, leucine, ly PMID:16361226
- RNR1 (ribonucleotide-diphosphate reductase subunit RNR1): null, systematic mutation set, cultured in minimal medium containing histidine, leucine, ly PMID:16361226
- ROX3 (Rox3p): null, systematic mutation set, cultured in minimal medium containing histidine, leucine, ly PMID:16361226
- RPS24B (40S ribosomal protein eS24 RPS24B): null, systematic mutation set, cultured in minimal medium containing histidine, leucine, ly PMID:16361226
- SER1 (O-phospho-L-serine:2-oxoglutarate transaminase): null, systematic mutation set, cultured in minimal medium containing histidine, leucine, ly PMID:16361226
- SER2 (phosphoserine phosphatase): null, systematic mutation set, cultured in minimal medium containing histidine, leucine, ly PMID:16361226
- SOD1 (superoxide dismutase SOD1): null, systematic mutation set, cultured in minimal medium containing histidine, leucine, ly PMID:16361226
- STB5 (Stb5p): null, systematic mutation set, cultured in minimal medium containing histidine, leucine, ly PMID:16361226
- TED1 (Ted1p): null, systematic mutation set, cultured in minimal medium containing histidine, leucine, ly PMID:16361226
- THR1 (homoserine kinase): null, systematic mutation set, cultured in minimal medium containing histidine, leucine, ly PMID:16361226
- THR4 (threonine synthase THR4): null, systematic mutation set, cultured in minimal medium containing histidine, leucine, ly PMID:16361226
- TIF2 (translation initiation factor eIF4A): null, systematic mutation set, cultured in minimal medium containing histidine, leucine, ly PMID:16361226
- TKL1 (transketolase TKL1): null, systematic mutation set, cultured in minimal medium containing histidine, leucine, ly PMID:16361226
- TNA1 (Tna1p): null, systematic mutation set, cultured in minimal medium containing histidine, leucine, ly PMID:16361226
- TRK1 (Trk1p): null, systematic mutation set, cultured in minimal medium containing histidine, leucine, ly PMID:16361226
- TRM1 (tRNA (guanine26-N2)-dimethyltransferase): null, systematic mutation set, cultured in minimal medium containing histidine, leucine, ly PMID:16361226
- TRM13 (tRNA:m4X modification enzyme): null, systematic mutation set, cultured in minimal medium containing histidine, leucine, ly PMID:16361226
- TRP2 (anthranilate synthase TRP2): null, systematic mutation set, cultured in minimal medium containing histidine, leucine, ly PMID:16361226
- TRP3 (bifunctional anthranilate synthase/indole-3-glycerol-phosphate synthase): null, systematic mutation set, cultured in minimal medium containing histidine, leucine, ly PMID:16361226
- TRP4 (anthranilate phosphoribosyltransferase): null, systematic mutation set, cultured in minimal medium containing histidine, leucine, ly PMID:16361226
- TRP5 (tryptophan synthase TRP5): null, systematic mutation set, cultured in minimal medium containing histidine, leucine, ly PMID:16361226
- TYR1 (prephenate dehydrogenase (NADP(+))): null, systematic mutation set, cultured in minimal medium containing histidine, leucine, ly PMID:16361226
- VAM6 (Vam6p): null, systematic mutation set, cultured in minimal medium containing histidine, leucine, ly PMID:16361226
- VMA1 (H(+)-transporting V1 sector ATPase subunit A): null, systematic mutation set, cultured in minimal medium containing histidine, leucine, ly PMID:16361226
- VMA10 (H(+)-transporting V1 sector ATPase subunit G): null, systematic mutation set, cultured in minimal medium containing histidine, leucine, ly PMID:16361226
- VMA13 (H(+)-transporting V1 sector ATPase subunit H): null, systematic mutation set, cultured in minimal medium containing histidine, leucine, ly PMID:16361226
- VMA2 (H(+)-transporting V1 sector ATPase subunit B): null, systematic mutation set, cultured in minimal medium containing histidine, leucine, ly PMID:16361226
- VPS28 (ESCRT-I subunit protein VPS28): null, systematic mutation set, cultured in minimal medium containing histidine, leucine, ly PMID:16361226
- VPS3 (CORVET complex subunit VPS3): null, systematic mutation set, cultured in minimal medium containing histidine, leucine, ly PMID:16361226
- VPS34 (phosphatidylinositol 3-kinase VPS34): null, systematic mutation set, cultured in minimal medium containing histidine, leucine, ly PMID:16361226
- VPS45 (Vps45p): null, systematic mutation set, cultured in minimal medium containing histidine, leucine, ly PMID:16361226
- VPS65 (Dubious open reading frame; unlikely to encode a functional protein, based on available experimental and comparative sequence data; not conserved in closely related Saccharomyces species; 75% of ORF overlaps the verified gene SFH1; deletion causes a vacuolar protein sorting defect and blocks anaerobic growth): null, systematic mutation set, cultured in minimal medium containing histidine, leucine, ly PMID:16361226
- VPS9 (guanine nucleotide exchange factor VPS9): null, systematic mutation set, cultured in minimal medium containing histidine, leucine, ly PMID:16361226
- YDR008C: null, systematic mutation set, cultured in minimal medium containing histidine, leucine, ly PMID:16361226
- YDR442W: null, systematic mutation set, cultured in minimal medium containing histidine, leucine, ly PMID:16361226
- YEA4 (Yea4p): null, systematic mutation set, cultured in minimal medium containing histidine, leucine, ly PMID:16361226
- YER068C-A: null, systematic mutation set, cultured in minimal medium containing histidine, leucine, ly PMID:16361226
- YER091C-A: null, systematic mutation set, cultured in minimal medium containing histidine, leucine, ly PMID:16361226
- YER137C (uncharacterized protein): null, systematic mutation set, cultured in minimal medium containing histidine, leucine, ly PMID:16361226
- YOR302W (uncharacterized protein): null, systematic mutation set, cultured in minimal medium containing histidine, leucine, ly PMID:16361226
- ZWF1 (glucose-6-phosphate dehydrogenase): null, systematic mutation set, cultured in minimal medium containing histidine, leucine, ly PMID:16361226
